regulatory RNA binding
Macaca mulatta, Gene Ontology annotations

Binding to a small regulatory RNA, a short RNA (usually 50-200 nt long) that is either independently transcribed or processed from a longer RNA by an RNAse enzyme.

Identifier: GO:0061980
Parent terms: is a RNA binding
Child terms with annotated genes: piRNA binding (5); siRNA binding (12); miRNA binding (26)
Aspect: molecular function
Evidence codes: IEA electronic annotation

Genes annotated directly (3):
- PIWIL2 (piwi like RNA-mediated gene silencing 2): enables, IEA
- DICER1 (dicer 1, ribonuclease III): enables, IEA
- AGO2 (argonaute RISC catalytic component 2): enables, IEA

Further genes annotated to more specific terms (37):
AGO3 DDX21 PIWIL3 AGO4 SPOUT1 RBM10 DHX9 PNPT1 SOCS3 PUM2 AGO1 HNRNPA1 PUM1 LOC114669849 TARBP2 HNRNPU ZC3H7B FMR1 TRIM71 PIWIL1 ZC3H12A MATR3 ARB2A PRKRA MECP2
ELAVL1 ZC3H10 HNRNPA2B1 TLR7 MBD2 TUT7 PIWIL4 ZC3H7A SOX4 RC3H1 A0A5F7ZI87 TLR9
